GO term: spliceosomal complex
Species: Drosophila melanogaster
Database: Gene Ontology annotations
Description: Any of a series of ribonucleoprotein complexes that contain snRNA(s) and small nuclear ribonucleoproteins (snRNPs), and are formed sequentially during the spliceosomal splicing of one or more substrate RNAs, and which also contain the RNA substrate(s) from the initial target RNAs of splicing, the splicing intermediate RNA(s), to the final RNA products. During cis-splicing, the initial target RNA is a single, contiguous RNA transcript, whether mRNA, snoRNA, etc., and the released products are a spliced RNA and an excised intron, generally as a lariat structure. During trans-splicing, there are two initial substrate RNAs, the spliced leader RNA and a pre-mRNA.
Identifier: GO:0005681
Synonyms: spliceosome complex
Parent terms: is a nuclear protein-containing complex; is a ribonucleoprotein complex
Child terms with annotated genes: U2-type spliceosomal complex (36); U12-type spliceosomal complex (14); prespliceosome (15); precatalytic spliceosome (140); catalytic step 1 spliceosome (3); catalytic step 2 spliceosome (123); post-mRNA release spliceosomal complex (12); post-spliceosomal complex (2)
Aspect: cellular component
Evidence codes: IBA biological aspect of ancestor; IEA electronic annotation; ISS sequence or structural similarity; TAS traceable author statement

Genes annotated directly (31):
- pea (peanuts): part of, ISS PMID:10908584
- U2af50 (U2 small nuclear riboprotein auxiliary factor 50): part of, ISS PMID:10908584
- CG10418 (uncharacterized protein): part of, ISS PMID:10908584
- Srrm1 (Serine-arginine repetitive matrix 1): part of, IBA; IEA
- CG6015 (uncharacterized protein): part of, IEA; ISS PMID:10908584
- SNRPG (Small nuclear ribonucleoprotein G): part of, IEA; ISS PMID:10908584
- Brr2 (Brr2 U5 snRNP complex subunit): part of, ISS; IBA
- SmB (Small ribonucleoprotein particle protein SmB): part of, ISS PMID:10908584
- Slu7 (Slu7): part of, IBA; ISS PMID:10908584
- l(2)37Cb (lethal (2) 37Cb): part of, ISS PMID:10908584
- Cdc5 (Cell division cycle 5): part of, IBA; ISS PMID:10908584
- SF1 (Splicing factor 1): part of, ISS PMID:10908584
- Prp31 (Pre-mRNA processing factor 31): part of, ISS PMID:10908584
- Prp19 (Pre-RNA processing factor 19): part of, TAS PMID:15454546
- sip1 (septin interacting protein 1): part of, ISS
- CG9344 (uncharacterized protein): part of, ISS PMID:10908584
- Prp18 (Prp18): part of, IEA; ISS PMID:10908584
- Dhx15 (DEAH-box helicase 15): part of, IBA; ISS PMID:10908584
- noi (noisette): part of, IEA; IBA
- SmD2 (Small ribonucleoprotein particle protein SmD2): part of, ISS PMID:10908584
- ncm (nucampholin): part of, ISS
- Cbp20 (cap binding protein 20): part of, ISS PMID:10908584
- Prp16 (pre-mRNA processing factor 16): part of, IBA; ISS PMID:10908584
- Prp5 (pre-mRNA processing factor 5): part of, ISS PMID:10908584
- CG6610 (uncharacterized protein): part of, ISS PMID:10908584
- SmE (Small ribonucleoprotein particle protein SmE): part of, IEA; ISS PMID:10908584
- SmD1 (Small ribonucleoprotein particle protein SmD1): part of, ISS PMID:10908584
- Prp3 (Precursor RNA processing 3): part of, ISS PMID:10908584
- SmF (Small ribonucleoprotein particle protein SmF): part of, IEA; ISS PMID:10908584
- snRNP-U1-70K (small ribonucleoprotein particle U1 subunit 70K): part of, ISS
- Hel25E (Helicase at 25E): part of, ISS PMID:10908584

Genes annotated directly: part of, IBA (16):
abs, cactin, CG10324, CG11964, CG15432, CG17168, CG17187, CG3294, CG7974, Dim1, icln, l(1)10Bb, mago, tra2, U2A, U2af38

Genes annotated directly: part of, IEA (8):
- CG11839 (uncharacterized protein)
- Prp8 (pre-mRNA processing factor 8)
- Bx42 (Bx42)
- CG11586 (uncharacterized protein)
- CG31368 (uncharacterized protein)
- SmD3 (Small ribonucleoprotein particle protein SmD3)
- Gem2 (Gemin 2)
- c12.1 (c12.1)

Further genes annotated to more specific terms (140):
Acn, Aptx, Ars2, B52, barc, BCAS2, beag, Bug22, Caper, caz, Cbp80, Cdc27, Cdc2rk, CG10333, CG10466, CG10907, CG11777, CG11808, CG12204, CG12343, CG13625, CG14641, CG15084, CG15525, CG15747,
CG1622, CG1677, CG16865, CG17266, CG17764, CG1896, CG1965, CG2021, CG2685, CG2931, CG30122, CG31922, CG3198, CG3225, CG34313, CG3436, CG3511, CG4119, CG42724, CG4291, CG44249, CG4622, CG4849, CG4887, CG4935,
CG5641, CG5808, CG5877, CG5986, CG6066, CG6179, CG6209, CG6686, CG7102, CG7483, CG7564, CG7741, CG7747, CG8435, CG8833, CG9213, CG9667, crn, Cwc25, cyp33, Cypl, Es2, exu, fand, FRG1,
hfp, hoip, Hsc70-4, Imp, kin17, lark, lost, LS2, LSm3, LSm7, mdlc, Mfap1, Moca-cyp, Mtr4, Neos, nito, nonA, pAbp, Pabp2, Pep, Phf5a, Pnn, PQBP1, Prp38, Prp39,
Prp40, Prp4k, Prp6, qkr58E-1, Rbp1-like, Ref1, REG, Rm62, SF2, Sf3a1, Sf3a2, Sf3b1, Sf3b2, Sf3b3, Sf3b5, Sf3b6, Smu1, snf, snRNA:U11, snRNA:U12, snRNA:U6atac, snRNP-U1-C, Spf30, Spf45, Spx,
sqd, Srp54, Srrm234, Syp, Tango4, tbrd-1, tsu, U4-U6-60K, Usp39, Veneno, x16, ymp, yps, ytr, Zn72D
